Organism: Homo sapiens
Source: Probes & Drugs

Targets (4):
- CYP2C19 (cytochrome P450 family 2 subfamily C member 19): biochemical pActivity 6.0
- CYP2C9 (cytochrome P450 family 2 subfamily C member 9): biochemical pActivity 6.0
- CYP3A4 (cytochrome P450 family 3 subfamily A member 4): biochemical pActivity 4.96
- PLK4 (polo like kinase 4): biochemical pActivity 9.44

Compound: PD083832
